lung rudiment epithelium
Mus musculus, Alliance of Genome Resources curated wild-type expression

Identifier: EMAPA:36008
Parent terms: is a lung epithelium; part of lung rudiment
Child terms with annotated genes: left lung rudiment epithelium (9); right lung rudiment epithelium (8)
Aspect: anatomical structure

Genes expressed here (1):
- Sftpc (surfactant associated protein C): (TS19, RNA in situ) PMID:11287183; (TS16, RNA in situ) PMID:11287183

Further genes annotated to more specific terms (10):
Foxa2, Epha4, Cyp26a1, Col18a1, Shh, Irx2, Cldn6, Spry2, Trim37, Adamts15
